Tamoxifen Action Pathway
Homo sapiens, SMPDB, Enrichment Map gene sets

Identifier: SMP0000471

Genes (10):
CYP2B6 CYP2D6 CYP3A4 CYP3A5 ESR1 FMO1 FMO3 SULT1A1 UGT1A10 UGT1A4
